microRNA set: SNX15
Species: Homo sapiens
Database: miEAA, NPInter mature

microRNAs (10):
hsa-miR-3165 hsa-miR-1827 hsa-miR-30c-2-3p hsa-miR-30c-1-3p hsa-miR-3138 hsa-miR-216a-3p hsa-miR-219a-1-3p hsa-miR-363-3p hsa-miR-548s hsa-miR-585-3p
